# PMC9538974-JCB 202111137 TableS3.xlsx-AD16 EX527 Up Genes GO BP-Unnamed 53

Organism: Homo sapiens
Source: Enrichr library Rummagene signatures
Set type: gene sets mined from supplementary tables of open-access papers
Resource: https://rummagene.com/

Labelled up (17):
- RALBP1 (ralA binding protein 1)
- GLI3 (GLI family zinc finger 3)
- GNAQ (G protein subunit alpha q)
- PIP5K1C (phosphatidylinositol-4-phosphate 5-kinase type 1 gamma)
- NR2F1 (nuclear receptor subfamily 2 group F member 1)
- NCOA6 (nuclear receptor coactivator 6)
- FRMD5 (FERM domain containing 5)
- TIMP3 (TIMP metallopeptidase inhibitor 3)
- SDC4 (syndecan 4)
- PAM (peptidylglycine alpha-amidating monooxygenase)
- DAB2 (DAB adaptor protein 2)
- PLCG1 (phospholipase C gamma 1)
- SKI (SKI proto-oncogene)
- GDF15 (growth differentiation factor 15)
- MAP4K4 (mitogen-activated protein kinase kinase kinase kinase 4)
- RORA (RAR related orphan receptor A)
- ABL2 (ABL proto-oncogene 2, non-receptor tyrosine kinase)

Study: PMC9538974
